hsa-miR-422a
Homo sapiens, Harmonizome dataset TargetScan Predicted Nonconserved microRNA Targets

Link: http://www.targetscan.org/cgi-bin/targetscan/vert_70/targetscan.cgi?mirg=hsa-miR-422a
Set type: microRNA
Association: target gene-microRNA associations predicted using nonconserved miRNA seed sequences
Measurement: association by computational motif search

Genes (374):
KBTBD7, GPN1, SPATA3, RPN2, CCR7, ZFPM2, CHAMP1, NCAPG, SDAD1, C4orf46, CCNP, PROK2, GZMB, DMRT1, PTGES3, TRIAP1, ESYT3, YAF2, AKAP19, ELAC1, CNNM4, UTY, ARFGAP3, VPS53, RBM12,
ADCY2, PRR20A, TMEM245, PRR20C, GPR156, PRR20B, COL6A2, AGK, RBBP9, RP1L1, PIK3CG, PRR20E, PLCXD2, PSMA1, PRR20D, KDSR, NEUROD4, KRT24, PGLYRP4, RAB6D, MPP3, SLC7A6, EPB41L3, KCNIP1, CRLS1,
SOST, TRAF6, AFF1, CHST2, NUAK2, PRDM7, NEK1, LY6K, CTTNBP2, WDR31, SLC25A6, KRT74, PCSK6, SHE, SLC44A5, POLR2L, ZNF510, TSHR, WFDC12, IP6K3, CDAN1, IL33, MUCL3, KIR2DS3, CELSR3,
PRR23C, GABRG2, KIR2DS5, NKX3-1, RSPH1, DCTPP1, NDP, PSMC2, LETM1, DHX58, FCGR1A, DHX36, NMNAT1, MATCAP1, SGCZ, MMP8, LCE1C, NCAN, ZNF557, SLC7A6OS, ACSF3, TLE2, ESRP2, WDR64, LRP2,
CCDC125, RAPGEF6, LIX1, OAS3, LIPG, PI4K2A, PEBP1, JADE3, VWA1, PRKCH, CHRNA10, SLC20A2, EEIG1, TRAF5, CD180, PKD1L2, LINC02914, ABCF2, SRP19, RASAL1, CHP2, VSIG1, SLC9A8, CPD, ZFP36L2,
MSI2, PDE6G, UBQLN4, MTAP, IPO4, DNAJB5, CDC42BPA, UHRF1, CNTN5, LPCAT4, SPDYE5, AQP8, VXN, OLIG1, STON1-GTF2A1L, CYP8B1, RAB6A, RAMP1, CCDC117, TUBGCP5, COX15, ATXN7L3B, ZC3H7B, WDFY3, TWF1,
CAMKV, PHF7, COMMD10, JMJD8, GTF2A1L, ZNF599, PIM2, MSH3, CCDC174, PRPSAP2, EMB, NCBP2, TBC1D12, ZDHHC12, PRDM9, FOXQ1, SCML1, DNAJC18, ANP32E, HM13, PTPRT, RNF213, CERS3, TMPRSS13, FSIP1,
RAB10, GAB3, PLCB1, APOBEC2, MAOA, CACNG8, RBX1, ERAP1, PEF1, CYP7B1, SLC6A1, DPY19L4, TBC1D24, ACP1, GPR180, SEPSECS, SLC45A2, DTYMK, SIRPB1, NUP58, DCK, ACOT13, RIMS4, IRGQ, ALDH3A2,
PALS2, ZNF821, CDIP1, ALPG, FBXO40, LINC01205, GET1, KMT5B, PDXP, PTPN11, C10orf88, EXOC2, IL17RD, GNA13, CTNNA1, AGTPBP1, ARHGEF37, RANBP6, KLK4, STAM2, SSPN, GEMIN7, GOLPH3L, GUCA1A, HOOK3,
TRDMT1, CIPC, SLC25A13, LINC02908, ARL10, TYMSOS, PURB, SASH3, SMIM5, SLC2A1, TYW3, GRM6, ITPRIPL2, EML6, HNRNPLL, CCDC102A, USP6NL, ZNF134, DSCAM, TSPYL4, RIC1, NAPG, AKAP11, ENOSF1, GYS1,
PHF2, NDFIP2, ZNF623, TRIM44, MBNL2, ZNF595, NEK4, GSPT2, NRL, CRIPTO, PARP12, LRCH3, CRACDL, VPS35, SYNPO2, HOXB4, CAPRIN2, SRGAP2, BORCS5, DMXL2, TAF9B, EDEM1, FLT1, KRTAP4-12, RNF125,
UBL4A, ADAMDEC1, NOX4, ADORA1, RIPPLY1, RNF150, ZNF705D, FAABTP, MSR1, POMT2, TOR1AIP2, AHCTF1, DIPK2B, TAGAP, KCNN3, ZNF248, PRDM11, GPT2, LEPR, SLC26A5, INTS6, TACC1, IQSEC1, ANKRD13C, OR6A2,
RFXAP, GFPT2, EPM2A, SINHCAF, ZNF189, LPCAT2, CC2D2B, TRIB2, PSMA5, ARID5B, CAMK1G, FAM241B, IGFBP4, MOB3B, CISH, DNAJC6, GLIS3, HIPK3, BAALC, DAZAP2, PLAG1, ACSS2, SERINC1, RAPGEF5, GPCPD1,
TTR, SPPL2B, ANK3, BOLA1, HTR3C, PAFAH1B1, TINF2, ICE2, S1PR1, RLIG1, ARAP2, POLR2C, ZNF674, PAK3, C4orf33, GPNMB, ADAR, MAPK9, NELL1, HLTF, ZHX1, PDCD6IP, RAPGEF3, MYO1F, TRIM66,
CCDC3, SORBS1, WSB2, TUFM, LYSET, COA8, RAB31, GLDN, CCDC121, QKI, NT5DC1, PTCD1, CCDC141, ZNF317, DEDD, ATP5MF-PTCD1, TNFRSF10D, PAICS, SIN3B, VANGL1, OR7D2, AK9, STK35, DDO
